Organism: Drosophila melanogaster
Source: Gene Ontology annotations
Aspect: biological process
Evidence codes: IMP mutant phenotype

Genes annotated directly (1):
- Pebp1 (Phosphatidylethanolamine-binding protein 1): involved in, IMP PMID:19545586

Further genes annotated to more specific terms (87):
Fadd Ntf-2 Dredd Dsp1 Jra CG18262 asRNA:CR11538 mir-981 DMAP1 Toll-7 cactin Arf1 spz5 psh Rel key sphe PGRP-LC dgrn dl Aos1 spz MED25 lola pnr
Stat92E Myd88 scny mop grass cad casp PGRP-SC2 puf Dro lwr velo Ptip Gbp1 imd Tak1 vvl SPE Pli mir-964 asrij p38a SkpA slmb wisp
PGRP-SC1a Dif CG4325 PGRP-SA pll tub Gprk2 Cul1 PGRP-SC1b Doa Spn42Dd nub Diap2 Pitslre Parp1 lncRNA:Vinr dnr1 smog IKKbeta Herc4 Sting ac Tab2 cact ush
Spt6 Sumo Tehao kay Usp2 Uba2 senju CG8046 mir-9a PGRP-LB Vps15 Tl

GO term: regulation of antimicrobial humoral response
Any process that modulates the frequency, rate, or extent of an antimicrobial humoral response.
Identifier: GO:0002759
Parent terms: is a regulation of response to biotic stimulus; is a regulation of humoral immune response; is a regulation of defense response; is a regulation of response to external stimulus
Regulates: regulates antimicrobial humoral response
Child terms with annotated genes: positive regulation of antimicrobial humoral response (60); regulation of antimicrobial peptide production (79); negative regulation of antimicrobial humoral response (24)
